MP:0006378 abnormal spermatogonia morphology
Mus musculus, Enrichr library MGI Mammalian Phenotype 2017

Set type: genes associated with a phenotype

Genes (25):
- Piwil2 (piwi-like RNA-mediated gene silencing 2)
- Ranbp9 (RAN binding protein 9)
- Rnf8 (ring finger protein 8)
- Mcm9 (minichromosome maintenance 9 homologous recombination repair factor)
- Nxf2 (nuclear RNA export factor 2)
- Phyh (phytanoyl-CoA hydroxylase)
- Fancm (Fanconi anemia, complementation group M)
- CCDC169-SOHLH2
- Kif18a (kinesin family member 18A)
- Dhh (desert hedgehog)
- Acvr2a (activin receptor IIA)
- Etv5 (ets variant 5)
- Dmrtc2 (doublesex and mab-3 related transcription factor like family C2)
- Fshb (follicle stimulating hormone beta)
- Rad18 (RAD18 E3 ubiquitin protein ligase)
- Usp1 (ubiquitin specific peptidase 1)
- Cep63 (centrosomal protein 63)
- Brip1 (BRCA1 interacting protein C-terminal helicase 1)
- Cirbp (cold inducible RNA binding protein)
- Hmga2 (high mobility group AT-hook 2)
- Tdrd9 (tudor domain containing 9)
- Fshr (follicle stimulating hormone receptor)
- Ehd1 (EH-domain containing 1)
- Pafah1b1 (platelet-activating factor acetylhydrolase, isoform 1b, subunit 1)
- Zbtb16 (zinc finger and BTB domain containing 16)
